MMV006706
Homo sapiens, Probes & Drugs

Targets (4):
- KDM4E (lysine demethylase 4E): biochemical pActivity 4.4
- GLA (galactosidase alpha): biochemical pActivity 4.3
- ALDH1A1 (aldehyde dehydrogenase 1 family member A1): biochemical pActivity 5.0
- HPGD (15-hydroxyprostaglandin dehydrogenase): biochemical pActivity 4.55
